Disease: tooth and nail syndrome
Species: Homo sapiens
Database: GenCC gene-disease validity submissions
Identifier: MONDO:0008582

Genes (1):
- MSX1 (msh homeobox 1): limited (autosomal dominant, Labcorp Genetics (formerly Invitae)) PMID:1054139 PMID:4521949; supportive (autosomal dominant, Orphanet) PMID:11369996

Shown not to apply (1):
- MSX1 : disputed evidence (autosomal dominant, ClinGen) PMID:7538067 PMID:11369996
